# fetal alcohol syndrome

Organism: Saccharomyces cerevisiae S288C
Source: Alliance of Genome Resources disease annotations
Evidence codes: IEA electronic annotation

A fetal alcohol spectrum disorder that results in severe mental and physical defects which can develop in a child when the mother drinks alcohol during pregnancy. The presenting features include craniofacial dysmorphology (microcephaly, smooth philtrum, thin upper lip, small eye openings), pre- and postnatal growth deficiency, and central nervous system dysfunction.

Associated genes (1):
- RHO1 (Rho family GTPase RHO1): marker via orthology, IEA based on Rhoa (Rno)

Identifier: DOID:0050665
Parent terms: is a fetal alcohol spectrum disorder; is a syndrome
